Pathway: Glycine Serine metabolism
Species: Homo sapiens
Database: INOH, ConsensusPathDB

Genes (40):
AGXT, AGXT2, AKR1B10, ALAS1, ALAS2, AOC1, AOC2, AOC3, BHMT, CARS1, CBS, CDO1, CTH, DAO, DLD, DMGDH, GAMT, GARS1, GATM, GCAT, GLDC, GNMT, GOT1, GOT2, HSD17B12,
MAOA, MAOB, NSDHL, PEMT, PHGDH, PIPOX, PISD, PSAT1, PSPH, PTGR1, SARS1, SDS, SHMT1, SHMT2, TARS1
